Organism: Homo sapiens
Source: Harmonizome dataset Reactome Pathways 2024
Set type: pathway
Association: protein-pathway associations from curated pathways
Measurement: association by literature curation

Genes (10):
UBC, UBB, TAB1, MAP3K7, TRAF6, TAB3, TAB2, RPS27A, UBA52, IRAK2

Gene list: IRAK2 mediated activation of TAK1 complex
Link: https://reactome.org/PathwayBrowser/#/R-HSA-937042
